Organism: Bos taurus
Source: Gene Ontology annotations
Aspect: biological process
Evidence codes: IBA biological aspect of ancestor; IEA electronic annotation; ISS sequence or structural similarity

Genes annotated directly (2):
- CDK13 (cyclin dependent kinase 13): involved in, ISS
- FLCN (folliculin): involved in, ISS

Genes annotated directly: involved in, IEA (11):
- KAT8 (lysine acetyltransferase 8)
- FLT3 (fms related receptor tyrosine kinase 3)
- BMI1 (BMI1 proto-oncogene, polycomb ring finger)
- NOTCH3 (notch receptor 3)
- KIT (KIT proto-oncogene, receptor tyrosine kinase)
- PTPRJ (protein tyrosine phosphatase receptor type J)
- CSF1R (colony stimulating factor 1 receptor)
- CIAPIN1 (cytokine induced apoptosis inhibitor 1)
- OGT (O-linked N-acetylglucosamine (GlcNAc) transferase)
- CD34 (CD34 molecule)
- TEK (TEK receptor tyrosine kinase)

Genes annotated directly: involved in, IBA (4):
- RTKN2 (rhotekin 2)
- MEIS1 (Meis homeobox 1)
- IL7R (interleukin 7 receptor)
- MEIS3 (Meis homeobox 3)

Further genes annotated to more specific terms (234):
A0AAF6YQ55, A0AAF6ZDH4, ABCB10, ADAM17, ADGRG3, AHSP, AIRE, ANXA1, ARID3C, ARIH2, ASCL2, ATF2, ATF4, ATP5IF1, AXL, BAP1, BATF, BATF2, BCL6, BLOC1S2, BLVRB, BMP4, CAMK4, CASP3, CCN4,
CD28, CD3D, CD3E, CD3G, CD4, CD79A, CD81, CD8A, CDIN1, CDK5RAP3, CDKN2B, CEBPA, CEBPE, CEBPG, CHD7, CIB1, CSF1, CSF2, CSF3, CTSV, DCAF1, DCSTAMP, DLL1, DMTN, DOCK10,
E1B863, E1BAP8, EOMES, EPO, ETV6, F2RL1, FADD, FAM174C, FARP2, FLVCR1, FNIP1, FOXP3, FST, FSTL3, G6PD, GAB2, GATA1, GATA2, GATA3, GLI3, GPHR, GPR183, GPS2, HBA, HBB,
HBE1, HBE2, HBE4, HBG, HBM, HBZ, HCLS1, HEATR3, HOXB4, HSPA9, ICOS, IFNG, IKZF1, IKZF3, IL10, IL12A, IL12B, IL15, IL21, IL2RG, IL31RA, IL33R, IL4, IL6, INHBA,
IREB2, IRF2BP2, IRF4, IRF8, JAGN1, JAK2, KAT6A, KCNQ1, KDM1A, KDR, KLF4, KMT2A, KMT2E, LBR, LCK, LEF1, LEP, LEPR, LFNG, LMO2, LOC101905453, LOC107131172, LOC504295, LY6D, LY9,
LYAR, LYL1, LYN, MAF, MED1, MEF2C, MFAP5, MFNG, MIXL1, MLF1, MLLT3, MPIG6B, MR1, MS4A1, MTOR, MXRA7, MYB, MYH9, NCKAP1L, NEMP1, NFIL3, NFKBIZ, NOTCH2, NR3C1, NRROS,
OCSTAMP, PBX1, PDP2, PHF14, PIP4K2A, PLCG2, PLEK, PLEK2, POU2AF1, PRR7, PRTN3, PTCRA, PTK2B, PTPRC, QKI, RABL3, RAG1, RAG2, RCOR1, RELB, RHOA, RHOH, RIPK3, RSAD2, RXRA,
SBDS, SBNO2, SEMA4A, SH2B3, SH3PXD2A, SHH, SIRT1, SLC1A5, SLC25A38, SLC25A5, SLC39A7, SLC4A2, SMC2, SMC4, SMIM1, SNX10, SOCS1, SPIB, SRP54, ST3GAL1, STAT3, STAT5A, STAT5B, TAL1, TBK1,
TBX21, TCTA, TET2, TFRC, TGFB1, THEMIS, THOC5, THPO, TMEM190, TMEM98, TMIGD2, TNFRSF11A, TNFSF11, TNFSF8, TOP2B, TRAF3IP2, TRAF6, TRPM2, TUBB1, TYROBP, UBA5, UCP2, UFL1, VPS33B, VPS54,
WDR1, WNT2B, WNT5A, YTHDF2, YY1, ZAP70, ZBTB46, ZFP36L2, ZFPM1

GO term: hemopoiesis
The process whose specific outcome is the progression of the myeloid and lymphoid derived organ/tissue systems of the blood and other parts of the body over time, from formation to the mature structure. The site of hemopoiesis is variable during development, but occurs primarily in bone marrow or kidney in many adult vertebrates.
Identifier: GO:0030097
Synonyms: blood cell biosynthesis; blood cell formation; haemopoiesis; hematopoiesis
Parent terms: is a cell development
Child terms with annotated genes: hematopoietic progenitor cell differentiation (21); leukocyte differentiation (162); myeloid cell differentiation (121); embryonic hemopoiesis (8); post-embryonic hemopoiesis (3); definitive hemopoiesis (5); myeloid cell development (30); hematopoietic stem cell proliferation (6)
